Gene list: PMC4322992-oncotarget-05-12111-s002.xlsx-G Synergistic DEGs UP-Unnamed 0
Species: Homo sapiens
Database: Enrichr library Rummagene signatures
Study: PMC4322992
Set type: gene sets mined from supplementary tables of open-access papers
Resource: https://rummagene.com/

Labelled up (336):
ABTB2, ACTA1, ACTA2, ADA, ADAD2, ADCY5, ADGRB2, ADGRE1, AMIGO3, AMPD3, ANK1, AOC3, AP3B2, APBA3, APOL6, ARC, ASPRV1, ASS1, ATF3, ATP2C2, ATP6V1C2, B4GALT1, BAIAP2, BIRC3, BMP6,
BTG2, C1S, C3, C8G, CABYR, CCL2, CCL5, CCM2L, CCN2, CCNE1, CCNJ, CD83, CDC42EP3, CDKN1A, CEP104, CFAP184, CFB, CGN, CHST5, CHST6, CIITA, CITED4, CLDN1, CNKSR3, COTL1,
CRIM1, CSRNP2, CTSS, CXCL12, CXCL14, CXCL16, CYLD, CYP4B1, CYRIA, DACT3, DEPP1, DHDH, DHRS3, DIO3, DLX2, DMRTC1, DMRTC1B, DPYSL4, DRC10, DUSP5, E2F7, EBI3, ECE1, EDN2, EFNB1,
EGLN3, EGR1, EGR2, ELL2, ENOX1, EPAS1, EPHX1, EPPK1, ERFE, ERICH5, ERO1B, ESPNL, EXOC3L4, FAM222A, FAM43A, FAM78A, FAS, FBN1, FDXR, FES, FGF18, FHOD3, FLT3, FOSL1, FOXC1,
FSCN1, FSTL3, FZD8, FZD9, GADD45A, GADD45B, GAL, GBP1, GBP2, GBP3, GBX2, GCH1, GDF15, GFPT2, GJB2, GLDC, GLIPR2, GLS, GPRC5B, GRIN2C, GSG1L, HAS3, HCST, HERC6, HES2,
HFE, HOXD1, HS3ST1, HSD11B2, ICAM1, ICAM5, ICOSLG, IFFO2, IFI27, IFI27L1, IFI27L2, IFI30, IFIH1, IGFALS, IKBIP, IKBKE, IL15, IL15RA, IL17C, IL17RB, IL27RA, IL6, INPP1, INPP5D, INSM2,
INSYN2A, IRF1, IRF7, IRX2, ISG20, ISM1, ITGAM, ITGAX, ITGB8, JAG1, KANK3, KBTBD8, KCNE2, KCTD13, KCTD5, KLHL15, KLHL5, LAMA3, LAMC2, LAMP3, LAT2, LIF, LIMD2, LOXL2, LRP12,
LSMEM1, LTB, MAF, MAFB, MAFF, MIA, MICAL2, MROH8, MSX1, MYO10, NACC2, NEURL3, NFE2L3, NFKB2, NFKBIE, NHSL1, NKX3-1, NPHS1, NPL, NPPC, NPTX1, NTN1, NTN4, NUAK2, NXF1,
NXN, OAF, OAS3, OASL, OLFML2A, ONECUT2, OPTN, OSTM1, OVOL1, OXTR, PARP14, PDE2A, PGLYRP4, PHLDA2, PHLDB2, PIM2, PLA2G4C, PLAU, PLEKHA4, PLEKHO2, PLK3, PMAIP1, PNPLA3, POLH, POLR2A,
POU3F1, PPP1R14C, PRICKLE2, PRKAR2B, PRRG4, PRRX2, PSMB9, PSTPIP2, PTGES, PTPRH, PXYLP1, RASL11A, RASSF4, RBM38, RCAN1, RDH10, RELB, RFLNB, RGCC, RGMA, RGS16, RGS2, RGS20, RHBDF2, RHCG,
RIGI, RND1, RNF122, RUNX2, S100A8, S100A9, S1PR2, SACK1A, SACK1F, SAT1, SDC4, SDCBP, SEC14L2, SERPINA3, SERPINA5, SERPINB8, SERPINB9, SERPINC1, SERPINE2, SESN2, SGK1, SHISA2, SIM2, SLC13A3, SLC16A9,
SLC2A6, SLC30A1, SLC4A11, SLC51A, SLC5A3, SLC5A5, SLC6A19, SLC8B1, SLCO4A1, SLFN5, SMOX, SMPD3, SNAI1, SOD2, SOX9, SPATA18, SPHK1, SPSB1, STAT5A, STYK1, SUSD6, SYNM, TAP1, TESC, TFPI2,
TGFA, TGM2, THBD, TLCD1, TLR2, TLR5, TMCC2, TNFAIP2, TNFAIP3, TNFAIP8, TNFRSF10A, TNFRSF10B, TNFRSF10C, TNFRSF10D, TPPP3, TRAF3, TRIM47, TRPV1, UBD, ULBP1, ULBP2, ULBP3, UNC5B, UNKL, UPK3A,
UPP1, VDR, VWCE, VWF, WDFY4, WNT4, ZC3H12C, ZCCHC24, ZFP2, ZFTA, ZMYND15
